Organism: Sus scrofa
Source: Gene Ontology annotations
Aspect: biological process
Evidence codes: IEA electronic annotation

Genes annotated directly (2):
- SPIDR (scaffold protein involved in DNA repair): involved in, IEA
- BLM (BLM RecQ like helicase): involved in, IEA

GO term: cellular response to camptothecin
Any process that results in a change in state or activity of a cell (in terms of movement, secretion, enzyme production, gene expression, etc.) as a result of a camptothecin stimulus.
Identifier: GO:0072757
Synonyms: cellular response to CPT
Parent terms: is a cellular response to alkaloid; is a cellular response to alcohol; is a response to camptothecin
